Kinase: NUAK1 (NUAK family kinase 1)
Species: Homo sapiens
Database: KEA3, GTEx.coexp library
Content: genes co-expressed with the kinase across GTEx samples

Co-expressed genes (300):
ZNF365, DIRAS1, LRFN2, CREG2, C19orf12, RASGRF1, LRFN5, OSBPL1A, FAM124B, LRRC53, OXCT1, PALMD, KIFBP, CDH10, CNRIP1, OXR1, GRIN2A, SYP, CLSTN1, THSD1, FAM120A2P, DCLK1, PCDHGA9, PELI3, RIMS3,
SLITRK4, ZNF423, TLN2, ITGB1BP1, CLEC2L, IQSEC2, ADCY1, AVPR2, NRN1, EXTL1, RAB3A, MAP4K3, UBE2QL1, DYNC1I1, NFIX, HCN1, RAB15, CYP26B1, LRRTM4, AKTIP, RTN3, CHN1, MAP2K4, KCNH1, RXFP1,
EPS15, TAFA2, CLASP1, SYNGR1, VSNL1, SNAP91, HIVEP2, ZFYVE9, AMIGO1, RTN4, SERPINI1, SV2B, POU6F2, TTL, FAM234B, CDK14, SNCB, RUSC2, NELL2, OPCML, STX1A, ZNF366, ZNF25, PLXNA4, RBFOX1,
PKNOX2, EIF4E1B, KCNJ4, SYT13, NMT2, AMPH, NAP1L2, TCF4, CEP68, COL26A1, MECR, WDR47, HTR5A, CCK, CAMK2A, CBLN2, RIMKLA, KLC1, CAMK2D, TAFA1, MRTFB, SMIM13, DNM1, NEUROD6, SYNDIG1,
CALHM1, FAM163B, WDR7, UBE2E2, KCNC2, GAP43, RB1CC1, KIF3C, LINC01963, ATL1, PPP3CB, MAP1A, SYNPO, OLFM1, LINC01007, LINC02043, SUCLA2, ITSN1, NOVA2, ADGRA1, CCDC85A, SVOP, SPIRE1, LINC00507, GPR22,
HSPB2, ATP6V1E1, KCNS2, BHLHA9, SLC4A10, CTIF, TBR1, PTPRD-DT, FRY, KIAA1549L, MYO5A, HECW1, YWHAH, LDB2, SLC17A7, HTR2A, TMEM237, MRAS, FEZ2, MAPK11, DLGAP1, SCN1B, GALNT17, MARK1, C1orf216,
FBXO27, KCNA2, TRIM23, FBXW7, RCAN2, FZD4, C11orf87, ARHGEF7, C1orf21, KIFAP3, PPP1R3F, NDUFAF5, CLCN4, FRMPD4, RAB12, NCALD, RGS6, GNG3, KCNS1, MAPK9, RORB, GFOD1, PCMT1, MPPED1, TMEM242,
THRB, SYN2, NEGR1, LINC01476, SYT1, ASH1L, COL5A3, R3HDM1, NOVA1, EBF3, DPP8, LARGE1, LINGO1, LMO4, TMEM65, CLEC14A, KALRN, LINC00622, SNAP25, MOAP1, GABRB2, GABBR2, BEAN1, PGM2L1, LINC01721,
PCDH19, BCL7A, AFAP1L1, GLRB, MCHR2, MEF2A, FBXL17, LINC01234, DLGAP1-AS4, PTPRT, ROCK2, MCHR1, GNRHR2, BRMS1L, YAF2, RGS4, PACSIN1, RAB6B, SMIM43, FAM78B, POU6F1, EPHA4, RPH3A, ATRNL1, MAPT,
TESPA1, PRKN, AAK1, ENC1, C1QL3, NKIRAS1, VKORC1L1, YWHAG, NCKIPSD, EXOC6B, PRKAR1B, SYN1, DYNC1H1, RTN4RL1, PHF24, MAP1LC3B, STS, OR14I1, BMERB1, DSTYK, AGBL4, IRX6, ANKRD13C, SPRY2, ANK2,
OLFM3, YPEL2, PLEKHM2, MAP1B, MLLT11, RASGRF2, FREM3, OSTN, NAPB, ELAVL4, MIR124-2HG, RTN1, SULT4A1, ARHGEF7-AS2, MAP7D1, CD99L2, SEMA3G, CAMSAP2, NOS1AP, HTR3B, SLC6A17, STAU2, CABP1, GABRG2, EEF1A2,
KIF5A, TTC7B, HACE1, B4GALNT1, MAP4K3-DT, AKAP6, MIGA1, MYCBP2, FTO, HOMER1, NUDCD3, RTP1, TMEM132E-DT, NELL1, IVNS1ABP, KCNV1, HAPLN4, FAM81A, LCN15, EPDR1, LHX6, MEF2C, VPS50, RAPGEF2, GABRA1
